GO term: hair cell differentiation
Species: Rattus norvegicus
Database: Gene Ontology annotations
Description: The process in which a relatively unspecialized cell acquires specialized features of a hair cell.
Identifier: GO:0035315
Parent terms: is a epidermal cell differentiation; is a neuron differentiation
Child terms with annotated genes: inner ear auditory receptor cell differentiation (53); neuromast hair cell differentiation (2); vestibular receptor cell differentiation (3)
Aspect: biological process
Evidence codes: IBA biological aspect of ancestor; IEA electronic annotation; IMP mutant phenotype; ISO sequence orthology

Genes annotated directly (7):
- Ercc2 (ERCC excision repair 2, TFIIH core complex helicase subunit): acts upstream of or within, ISO | involved in, IEA; ISO
- Hes1 (hes family bHLH transcription factor 1): involved in, IMP PMID:11023859
- Rhbdf2 (rhomboid 5 homolog 2): involved in, IEA; ISO
- Ush2a (usherin): involved in, ISO
- Ercc3 (ERCC excision repair 3, TFIIH core complex helicase subunit): involved in, IBA; ISO
- Lamc1 (laminin subunit gamma 1): involved in, ISO
- Dlx3 (distal-less homeobox 3): involved in, IEA; ISO

Further genes annotated to more specific terms (56):
Ripor2, Notch1, Slc4a7, Scrib, Minar2, Ush1c, Pcdh15, Grxcr1, Myo3b, Cdh23, Sod1, Tprn, Gabrb3, Pls3, Cux1, Pou4f3, Pls1, Pdzd7, Myo7a, Pafah1b1, Slc44a4, Tecta, Whrn, Elmod3, Ankrd24,
Atoh1, Clic5, Jag1, Grxcr2, Tmem132e, Dll1, Tmc1, Strc, Mcoln3, Clrn2, Wdpcp, Rac1, Myo3a, Gfi1, Lhfpl5, Triobp, Gabrb2, Kcnma1, Mir96, Ptprq, Atp2b2, Gabra5, Kcnq1, Clrn1, Rest,
Jag2, Fgfr1, Nherf1, Slitrk6, Rbpj, Myo6
